Organism: Mus musculus
Source: Gene Ontology annotations
Aspect: cellular component
Evidence codes: IEA electronic annotation; ISO sequence orthology

Genes annotated directly (1):
- Slc11a1 (solute carrier family 11 (proton-coupled divalent metal ion transporters), member 1): located in, IEA; ISO

Genes annotated directly: located in, ISO (4):
- Cd177 (CD177 antigen)
- Lypd10 (Ly6/PLAUR domain containing 10)
- Lypd11 (Ly6/PLAUR domain containing 11)
- Vamp1 (vesicle-associated membrane protein 1)

GO term: tertiary granule membrane
The lipid bilayer surrounding a tertiary granule.
Identifier: GO:0070821
Parent terms: is a secretory granule membrane; part of tertiary granule
